PMC2637651__F3
Homo sapiens, Harmonizome dataset PFOCR Pathway Figure Associations 2024

Transcriptomes in Healthy and Diseased Gingival Tissues (Pathway Figure Optical Character Recognition, )

Study: PMC2637651
Link: https://pfocr.wikipathways.org/figures/PMC2637651__F3.html
Set type: pathway
Association: protein-pathway associations extracted from figures in published literature
Measurement: association by literature curation

Genes (14):
CD14, MPI, FAS, MAX, MKKS, TAB2, CRKL, MOS, STS, NLK, FLNA, BDNF, DAXX, EGF
